Mesenchymal cell, Transformed artery
Homo sapiens, CellMarker 2.0

Cell Ontology: CL:0008019
Papers: Tracing the first hematopoietic stem cell generation in human embryo by single-cell RNA sequencing. Cell research 2019 (PMID 31501518)
Tissue: Transformed artery
Condition: normal

Marker genes (6):
- CXCL12 (C-X-C motif chemokine ligand 12): experiment (PMID 31501518)
- DLK1 (delta like non-canonical Notch ligand 1): experiment (PMID 31501518)
- FBLN5 (fibulin 5): experiment (PMID 31501518)
- HAND1 (heart and neural crest derivatives expressed 1): experiment (PMID 31501518)
- TWIST2 (twist family bHLH transcription factor 2): experiment (PMID 31501518)
- WT1 (WT1 transcription factor): experiment (PMID 31501518)
